GO term: intraciliary transport particle B binding
Species: Caenorhabditis elegans
Database: Gene Ontology annotations
Description: Binding to an intraciliary transport particle B (IFT B) complex.
Identifier: GO:0120170
Synonyms: intraciliary transport complex B binding; intraflagellar transport complex B binding; intraflagellar transport particle B binding
Parent terms: is a protein-containing complex binding
Aspect: molecular function
Evidence codes: IBA biological aspect of ancestor

Genes annotated directly (2):
- dyf-1 (Tetratricopeptide repeat protein 30 homolog): enables, IBA
- dyf-13 (Intraflagellar transport protein 56 homolog): enables, IBA
